lysosome organization
Homo sapiens, Harmonizome dataset GO Biological Process Annotations 2015

A process that is carried out at the cellular level which results in the assembly, arrangement of constituent parts, or disassembly of a lysosome. A lysosome is a cytoplasmic, membrane-bounded organelle that is found in most animal cells and that contains a variety of hydrolases. (Gene Ontology, GO_0007040)

Link: http://amigo.geneontology.org/amigo/term/GO:0007040
Set type: biological process

Genes (35):
- ABCA1 (ATP binding cassette subfamily A member 1)
- ACP2 (acid phosphatase 2, lysosomal)
- AKTIP (AKT interacting protein)
- ARSB (arylsulfatase B)
- BECN1 (beclin 1)
- CHMP5 (charged multivesicular body protein 5)
- CLN3 (CLN3 lysosomal/endosomal transmembrane protein, battenin)
- CLN8 (CLN8 transmembrane ER and ERGIC protein)
- CLVS1 (clavesin 1)
- CLVS2 (clavesin 2)
- CORO1A (coronin 1A)
- FHIP1B (FHF complex subunit HOOK interacting protein 1B)
- GAA (alpha glucosidase)
- GNPTAB (N-acetylglucosamine-1-phosphate transferase subunits alpha and beta)
- HEXB (hexosaminidase subunit beta)
- HOOK1 (hook microtubule tethering protein 1)
- HOOK2 (hook microtubule tethering protein 2)
- HOOK3 (hook microtubule tethering protein 3)
- HPS1 (HPS1 biogenesis of lysosomal organelles complex 3 subunit 1)
- HPS4 (HPS4 biogenesis of lysosomal organelles complex 3 subunit 2)
- IDUA (alpha-L-iduronidase)
- LAMTOR1 (late endosomal/lysosomal adaptor, MAPK and MTOR activator 1)
- LYST (lysosomal trafficking regulator)
- MBTPS1 (membrane bound transcription factor peptidase, site 1)
- MFSD8 (major facilitator superfamily domain containing 8)
- MYO7A (myosin VIIA)
- NAGLU (N-acetyl-alpha-glucosaminidase)
- NAGPA (N-acetylglucosamine-1-phosphodiester alpha-N-acetylglucosaminidase)
- P2RX7 (purinergic receptor P2X 7)
- RAB14 (RAB14, member RAS oncogene family)
- SRPX (sushi repeat containing protein X-linked)
- TFEB (transcription factor EB)
- TPP1 (tripeptidyl peptidase 1)
- VPS18 (VPS18 core subunit of CORVET and HOPS complexes)
- ZKSCAN3 (zinc finger with KRAB and SCAN domains 3)
